epithelial basement membrane dystrophy
Mus musculus, Alliance of Genome Resources disease annotations

An epithelial and subepithelial dystrophy that is characterized by sheet-like areas of basement membrane originating from the basal epithelial cells of the corneal epithelium and extending superficially into the epithelium.

Identifier: DOID:0060447
Synonyms: anterior basement membrane corneal dystrophy; Cogan corneal dystrophy; corneal dystrophy, Cogan type; Corneal Dystrophy, Map-Dot-Fingerprint Type; EBMD; map-dot-fingerprint dystrophy of cornea
Parent terms: is a autosomal dominant disease; is a Cogan syndrome; is a epithelial and subepithelial dystrophy
Evidence codes: IEA electronic annotation

Associated genes (1):
- Tgfbi (transforming growth factor, beta induced): implicated via orthology, IEA based on TGFBI (Hsa)
